gingival fibroblast
Homo sapiens, Harmonizome dataset TISSUES Text-mining Tissue Protein Expression Evidence Scores

A formative cell that moderates wound healing and healing after treatment. (BRENDA Tissue and Enzyme Source Ontology, BTO_0004138)

Set type: tissue
Association: protein-tissue associations from automated text-mining of biomedical literature
Measurement: association by text-mining

Genes (197):
GIN1, IL1B, MMP1, HACD1, IL6, TIMP1, FN1, MMP3, IL1A, TNF, MMP2, CA9, PTGS2, TGFB1, JUN, CXCL8, TLR2, CCN2, TIMP2, ALPG, TLR4, ALPL, ALPP, IBSP, TNFRSF11B,
MAPK8, CEMP1, ELN, ICAM1, PLG, DCN, CASP3, SPP1, FGF7, PDGFB, CCL2, VCL, KNG1, MMP14, SERPINB2, MMP9, FGF2, PTGES3, CAMP, LY96, BMP2, BGN, ANXA5, H2AX, PTGES,
PTGES2, HGF, ITGA2, PTGER4, CXCL10, BGLAP, CTSB, OSM, CCL13, SCGB3A1, PCNA, MAPK3, FBN2, UNC50, NFKBIA, MOAP1, FMOD, CASP8, IL4, PLAU, SMAD3, SPARC, ITGA5, NOD1, CASP9,
MMP13, TNC, NFKBIL1, IL11, SEBOX, CCL20, NFKBID, ACTB, DEFB103A, PTGS1, MMP8, ACTG1, POLDIP3, CAT, BAX, SERPINH1, TIMP3, MAPK14, MYD88, SMAD2, MAP1LC3A, TNFSF14, CTSS, TNFSF11, UBE2M,
DEFB103B, FOS, NR1I2, SASH1, NOD2, VCAN, RIGI, ITGA11, LPO, PHF20, MMD2, CST4, MMP7, CTSG, PLA2G1B, FBLN5, SEMA6B, OSMR, ALB, CTSL, FDCSP, MMD, AKT1, COL1A2, TINAG,
CD40, AMELY, PRR4, AMELX, SEMA3D, CST2, CD14, BMP7, FLNB, IL17A, PLXNC1, BAD, TLR9, ADIPOR1, IL6R, SLC4A9, CD44, IGHG1, TLR3, CSN1S1, AMTN, IL13RA1, EDN1, IL34, ODAM,
FBN1, FGF1, HGFAC, KRT18, IRF3, ACP3, DEFB1, HTN3, PXN, CXCR6, LBP, HRH1, SRPX2, DEFA3, FERMT1, SPAG7, FLNA, F2RL1, IGF1, EFEMP2, TUFT1, IGFBP5, PTPN11, IDO1, TLR6,
SPON1, NFKBIE, DEFB104B, LOX, ADGRB1, IKBKE, AIM2, SPAG11A, HLX, FGFR2, SMAD7, CXCL16, CCL5, IL13, MFAP2, COL1A1, IRAK1, SDC2, BPIFA2, TLE5, MMP15, CHN2
